Compound: GW-2580
Species: Homo sapiens
Database: DSigDB
Evidence: kinase inhibitor profiling, Kinome Scan panel

Targets (4):
- NTRK1 (neurotrophic receptor tyrosine kinase 1): Kd 630.0 nM
- NTRK3 (neurotrophic receptor tyrosine kinase 3): Kd 120.0 nM
- NTRK2 (neurotrophic receptor tyrosine kinase 2): Kd 36.0 nM
- CSF1R (colony stimulating factor 1 receptor): Kd 2.2 nM
